microRNA set: GUAUCCC
Species: Mus musculus
Database: miEAA, miRBase Seed family mature

microRNAs (1):
mmu-miR-3963
